# protein prenylation (GO:0018342)

Organism: Homo sapiens
Source: miEAA, GO Annotations indirect mature

microRNAs (87):
- hsa-miR-4472
- hsa-miR-6756-5p
- hsa-miR-30e-5p
- hsa-miR-4325
- hsa-miR-367-3p
- hsa-miR-155-5p
- hsa-miR-8056
- hsa-miR-8065
- hsa-miR-6887-5p
- hsa-miR-3161
- hsa-miR-30d-5p
- hsa-miR-15a-5p
- hsa-miR-30b-5p
- hsa-miR-4703-5p
- hsa-miR-1206
- hsa-miR-30a-5p
- hsa-miR-32-5p
- hsa-miR-548f-3p
- hsa-miR-526b-5p
- hsa-miR-484
- hsa-miR-135b-3p
- hsa-miR-608
- hsa-miR-6803-5p
- hsa-miR-6752-5p
- hsa-miR-21-5p
- hsa-miR-6766-5p
- hsa-miR-2682-5p
- hsa-miR-5582-3p
- hsa-miR-7109-5p
- hsa-miR-3691-5p
- hsa-miR-34b-5p
- hsa-miR-15b-5p
- hsa-miR-5584-3p
- hsa-miR-6751-5p
- hsa-miR-411-3p
- hsa-miR-449c-5p
- hsa-miR-379-3p
- hsa-miR-210-3p
- hsa-miR-4793-5p
- hsa-miR-7-5p
- hsa-miR-7110-5p
- hsa-miR-4752
- hsa-miR-455-3p
- hsa-miR-4662a-3p
- hsa-miR-6842-5p
- hsa-miR-1266-3p
- hsa-miR-6840-3p
- hsa-miR-1275
- hsa-miR-374a-5p
- hsa-miR-548a-3p
- hsa-miR-363-3p
- hsa-miR-6783-5p
- hsa-miR-891b
- hsa-miR-25-3p
- hsa-miR-4651
- hsa-miR-198
- hsa-miR-4657
- hsa-miR-548ar-3p
- hsa-miR-1-3p
- hsa-miR-380-3p
- hsa-miR-6885-5p
- hsa-miR-8066
- hsa-miR-195-3p
- hsa-miR-328-5p
- hsa-miR-599
- hsa-miR-16-2-3p
- hsa-miR-548e-3p
- hsa-miR-24-3p
- hsa-miR-4259
- hsa-miR-4803
- hsa-miR-4704-3p
- hsa-miR-4665-5p
- hsa-miR-1827
- hsa-miR-92a-3p
- hsa-miR-548az-3p
- hsa-miR-376b-5p
- hsa-miR-423-5p
- hsa-miR-4491
- hsa-miR-376c-5p
- hsa-miR-4495
- hsa-miR-548as-3p
- hsa-miR-3942-5p
- hsa-miR-92b-3p
- hsa-miR-30c-5p
- hsa-miR-7703
- hsa-miR-4447
- hsa-miR-6795-5p
